decreased liver iron level
Rattus norvegicus, Rat Genome Database, Mammalian Phenotype annotations

reduction in the amount of iron present in the liver tissue

Identifier: MP:0008743
Synonyms: decreased hepatic iron level; decreased hepatic iron load; decreased liver iron load; reduced hepatic iron level; reduced liver iron level
Parent terms: is a abnormal liver iron level; is a decreased iron level

Genes whose perturbation gives this phenotype (1):
- Atp7b (ATPase copper transporting beta): PMID:11509115
